# HP_FETAL_NECK_ANOMALY

Organism: Homo sapiens
Source: MSigDB 2026.2.Hs, Human Phenotype Ontology

Fetal neck anomaly. A structural anomaly in the fetal neck region. Terms in this subhierarchy are restricted to findings that can only be observed in the prenatal period. Other HPO terms can also be used to describe fetal phenotypes. []

Members (125):
LSM7, ADARB1, RRAS2, TREM2, TMEM270, NKX2-5, EPHB4, BUB3, CEP57, PSAT1, RRAS, SLC31A1, BUD23, VCP, UGGT1, GRN, LIMK1, SMC3, DMRT2, TXNDC15, LAMA5, BRAF, HDAC8, PSEN1, BUB1,
TBC1D24, WWOX, ALG9, BAZ1B, RAP1B, ATN1, ANKRD11, PEX11B, RAF1, CHMP2B, STX1A, LRPPRC, PIGA, SOS2, FKBP6, DOCK11, PEX12, NIPBL, TBL2, MAU2, NSD1, SLC35A2, PEX1, PEX19, RIT1,
RASA2, PEX2, BMPER, SOS1, FGFR3, ENPP1, BUB1B, CLIP2, ARSL, PIGN, DOHH, MAPT, PEX14, ATP6V1B2, ITPR1, GTF2IRD2, DNAJC30, STAG1, PTPN11, CSGALNACT1, KRAS, PEX3, FIG4, RAB34, SQSTM1,
PEX5, RFC2, DHCR7, RNU5B-1, NRAS, METTL27, MYL11, TRAF7, ABCC6, RAD21, HYAL2, TCF4, EFNB1, SMC1A, PEX16, PEX13, FOXF1, VAC14, HNRNPK, VPS37D, RNU4-2, FLNA, RNU4ATAC, EBP, PEX6,
TMEM106B, HRAS, BRD4, GTF2I, EIF4H, TRIP13, ELN, ODC1, SLC26A2, COG8, PEX26, GPC6, MED16, NCF1, SRSF1, TRIP11, GTF2IRD1, LBR, LZTR1, PEX10, DHPS, MUSK, MRAS, CBL, SPRED2

Exact source: HP:0025667
